Organism: Homo sapiens
Source: Enrichr library Rare Diseases AutoRIF ARCHS4 Predictions
Set type: genes associated with a disease
Resource: https://amp.pharm.mssm.edu/geneshot/

Genes (200):
ABCC1, ABL1, ACIN1, ACTN1, ACTN4, ADD1, ADGRA2, AKT1, ANAPC2, ANKRD52, ANO6, ANXA6, AP3D1, APH1A, ARHGAP31, ARHGEF11, ARHGEF17, ARHGEF2, ATN1, ATRN, ATXN2L, ATXN7L3, BAG6, BLTP2, CALR,
CAPNS1, CAPZB, CARM1, CAVIN1, CCAR2, CD81, CDC42BPB, CENPB, CHPF2, CIC, CLCN7, CLIC4, CLPTM1, CMTR1, CNOT12, CRTAP, CTDSP2, CTNNA1, CYFIP1, DAPK3, DNM2, DVL3, DYNC1H1, ECE1, EHD2,
EIF4G1, EMILIN1, ENG, EPAS1, ERF, EXOC7, FAM168B, FBXL19, FLII, FLNA, FSCN1, FSTL1, FURIN, GALNT2, GANAB, GATAD2A, GCN1, GNA12, GNAI2, GNB1, GPR107, GTF3C1, HDAC7, HDLBP, HEG1,
HNRNPL, HNRNPUL1, HNRNPUL2-BSCL2, HTT, HUWE1, IGF2R, INF2, INPPL1, INTS1, ISY1-RAB43, ITGB1, ITGB5, KDM5C, KHSRP, KIRREL1, LAMB1, LAMB2, LAMC1, LAMP1, LASP1, LRP1, LRRC59, LZTS2, MAP4, MAPKAP1,
MAPKAPK2, MGAT1, MINK1, MMP14, MOGS, MPRIP, MRC2, MYH9, MYO1C, MYO9B, MYOF, NACC1, NCOR2, NDST1, NFE2L1, NIBAN2, NID1, NOMO1, NOP9, NOTCH2, NUCB1, PACSIN2, PALM2AKAP2, PBX2, PHRF1,
PIEZO1, PIP5K1C, PKM, PLCB3, PLEKHM2, PLXNA1, PLXNB2, PLXND1, PNPLA6, PPP1R12C, PPP1R9B, PRKCSH, PRPF8, PRRC2A, PTBP1, PTPN23, PXDC1, RAB35, RAB5C, RAPGEF1, REXO1, RP11-958N24.1, RRBP1, SBF1, SBNO2,
SCAF1, SDF4, SEC16A, SEC61A1, SELENON, SEPTIN9, SERPINH1, SH3PXD2A, SH3PXD2B, SHC1, SKI, SLC12A4, SLC39A7, SLC4A2, SMG5, SNX33, SPTAN1, SPTBN1, SRRM2, STRN4, SUPT6H, SURF4, SYMPK, SZRD1, TAOK2,
TBC1D2B, TBC1D9B, TFE3, TGFBR2, TGOLN2, TIMP2, TLN1, TMEM63B, TNS3, TPM4, TRIO, TRIP12, TRRAP, TTYH3, U2AF2, UBR4, UBTF, UPF1, USP5, VCL, VCP, WDR1, ZC3H7B, ZDHHC5, ZYX

Gene list: Infantile myofibromatosis
